BAZ1A
Homo sapiens, miEAA, miRTarBase mature

microRNAs (4):
hsa-miR-373-3p, hsa-miR-98-5p, hsa-let-7b-5p, hsa-miR-375-3p
